Organism: Saccharomyces cerevisiae S288C
Source: Alliance of Genome Resources disease annotations
Evidence codes: IEA electronic annotation

Associated genes (9):
- YJR096W (aldo-keto reductase superfamily protein): marker via orthology, IEA based on AKR1C3 (Hsa)
- CLA4 (serine/threonine protein kinase CLA4): implicated via orthology, IEA based on PAK2 (Hsa)
- GRE3 (trifunctional aldehyde reductase/xylose reductase/glucose 1-dehydrogenase (NADP(+))): marker via orthology, IEA based on AKR1C3 (Hsa)
- PKC1 (protein kinase C): marker via orthology, IEA based on PRKCA (Hsa)
- EST2 (telomerase reverse transcriptase): marker via orthology, IEA based on TERT (Hsa)
- TOP2 (DNA topoisomerase 2): marker via orthology, IEA based on TOP2A (Hsa)
- SKM1 (putative serine/threonine protein kinase SKM1): implicated via orthology, IEA based on PAK2 (Hsa)
- GCY1 (glycerol 2-dehydrogenase (NADP(+)) GCY1): marker via orthology, IEA based on AKR1C3 (Hsa)
- YPR1 (trifunctional aldehyde reductase/carbonyl reductase (NADPH)/glucose 1-dehydrogenase (NADP(+)) YPR1): marker via orthology, IEA based on AKR1C3 (Hsa)

Disease: ductal carcinoma in situ
A breast carcinoma in situ that is characterized by being non-invasive, not having spread outside of the duct into the surrounding breast tissue, has material basis in abnormally proliferating cells, derives from epithelial cells.
Identifier: DOID:0060074
Synonyms: DCIS; ductal breast carcinoma in situ; Intraductal Carcinoma; intraductal carcinomas; noninfiltrating intraductal carcinoma; noninfiltrating intraductal carcinomas
Parent terms: is a breast carcinoma in situ; is a Ductal Carcinoma
